WP_ETHER_LIPID_BIOSYNTHESIS
Homo sapiens, MSigDB 2026.2.Hs, WikiPathways

Ether lipid biosynthesis

Exact source: WP5275

Members (24):
ACAD10, AGMO, AGPS, ALDH3A2, ARSA, CEPT1, DGKQ, DHRS7B, FAR1, FAR2, GAL3ST1, GNPAT, LPCAT1, LPIN1, LPIN2, LPIN3, PEDS1, PEX1, PEX16, PEX19, PEX3, PEX5L, PEX7, UGT8
